long-chain-alcohol oxidase activity
Candida albicans SC5314, Gene Ontology annotations

Catalysis of the reaction: 2 long-chain alcohol + O2 = 2 long-chain aldehyde + 2 H2O.

Identifier: GO:0046577
Synonyms: fatty alcohol oxidase activity; long-chain fatty alcohol oxidase activity
Parent terms: is a oxidoreductase activity, acting on the CH-OH group of donors, oxygen as acceptor
Aspect: molecular function
Evidence codes: IEA electronic annotation

Genes annotated directly (1):
- CAALFM_CR07250CA (uncharacterized protein): enables, IEA
